# Myotonia congenita autosomal dominant

Organism: Homo sapiens
Source: Enrichr library Rare Diseases AutoRIF ARCHS4 Predictions
Set type: genes associated with a disease
Resource: https://amp.pharm.mssm.edu/geneshot/

Genes (200):
ABRA, AC013461.1, ACADVL, ACO2, ACTA1, ACTN2, ACTN3, ADPRHL1, ADSS1, AGL, ALPK3, AMPD1, ANKRD2, ANKRD23, APOBEC2, ART1, ART3, ASB10, ASB15, ASB2, ATP2A1, ATP2A2, BIN1, C10orf71, CA3,
CACNA1S, CACNG1, CALML6, CAND2, CASQ1, CASQ2, CAVIN4, CH17-472G23.4, CHRNG, CKM, CKMT2, CLIC5, CLTCL1, CLUH, CMYA5, COQ8A, CORO6, COX6A2, CPT1B, CSRP3, DCAF6, DES, DHRS7C, DUSP13B, DUSP29,
DYRK1B, ENO3, FABP3, FBP2, FBXO40, FHL1, FHL3, FITM1, FXYD1, FYCO1, GPD1L, GYS1, HHATL, HJV, HRC, HSPB2-C11orf52, HSPB6, HSPB7, HSPB8, ITGA7, ITGB1BP2, JPH1, JPH2, KCNJ12, KIF1C,
KLHL31, KLHL38, KLHL40, KLHL41, LDB3, LDHD, LMOD2, LRRC14B, LRRC2, LRRC20, LRRC39, MACROD1, MAP4, MAST2, MB, MFN2, MSS51, MYADML2, MYBPC1, MYBPC2, MYF6, MYH1, MYH2, MYH7, MYL1,
MYL3, MYLK2, MYO18A, MYO18B, MYOM1, MYOM2, MYOM3, MYOT, MYOZ1, MYOZ2, MYOZ3, MYPN, NEB, NFE2L1, NMRK2, NRAP, NT5C1A, OBSCN, OGDH, PACSIN3, PDE4DIP, PDLIM3, PEBP4, PERM1, PFKFB1,
PFKM, PGAM2, PGM1, PHKA1, PLN, PLPP7, PPDPFL, PPP1R3A, PPP1R3C, PRKACA, PRKAG3, PROB1, PTP4A3, PYGM, RAB11FIP3, RBM24, RP11-766F14.2, RPL3L, RPL7P3, RTEL1-TNFRSF6B, RTN2, RYR1, S100A1, SEMA6C, SGCA,
SGCG, SH3BGR, SHISA4, SLC25A4, SLC41A1, SLN, SMCO1, SMPX, SMTNL1, SMTNL2, SMYD1, SNTA1, SPEG, SRL, SRPK3, STAC3, STYXL2, SVIL, SYNM, SYNPO, SYNPO2L, SYPL2, TACC2, TCAP, TCEA3,
TMEM38A, TMEM52, TMOD4, TNNC1, TNNC2, TNNI1, TNNI2, TNNT1, TNNT3, TPM2, TRDN, TRIM54, TRIM63, TTN, TXLNB, UCP3, UNC45B, USP13, VGLL2, XIRP1, XIRP2, YBX3, YIPF7, ZBTB47, ZNF865
